# skeletal muscle tissue regeneration (GO:0043403)

Organism: Mus musculus
Source: miEAA, GO Annotations indirect mature

microRNAs (58):
- mmu-miR-26a-5p
- mmu-miR-181a-5p
- mmu-miR-136-5p
- mmu-miR-509-5p
- mmu-miR-1895
- mmu-miR-758-3p
- mmu-miR-223-3p
- mmu-miR-122-5p
- mmu-miR-425-5p
- mmu-miR-3473d
- mmu-let-7b-5p
- mmu-miR-124-3p
- mmu-miR-206-3p
- mmu-miR-292a-5p
- mmu-miR-466f-3p
- mmu-miR-7b-5p
- mmu-miR-340-5p
- mmu-miR-486a-5p
- mmu-miR-344d-3p
- mmu-miR-466i-3p
- mmu-miR-1192
- mmu-miR-5135
- mmu-miR-129-5p
- mmu-miR-324-3p
- mmu-miR-298-5p
- mmu-miR-410-3p
- mmu-miR-706
- mmu-miR-539-5p
- mmu-miR-495-3p
- mmu-miR-149-5p
- mmu-miR-543-3p
- mmu-miR-10b-5p
- mmu-miR-182-5p
- mmu-miR-544-5p
- mmu-miR-24-3p
- mmu-miR-362-3p
- mmu-miR-10a-5p
- mmu-miR-290a-5p
- mmu-miR-15a-5p
- mmu-miR-344e-3p
- mmu-miR-145a-5p
- mmu-miR-466m-3p
- mmu-miR-301b-3p
- mmu-miR-141-3p
- mmu-miR-1a-3p
- mmu-miR-3065-5p
- mmu-miR-466o-3p
- mmu-miR-19b-3p
- mmu-miR-339-5p
- mmu-miR-674-5p
- mmu-miR-759
- mmu-miR-3082-5p
- mmu-miR-374b-5p
- mmu-miR-362-5p
- mmu-miR-3097-3p
- mmu-miR-329-3p
- mmu-miR-717
- mmu-miR-222-3p
